p38 mapk signaling pathway
Homo sapiens, Harmonizome dataset Biocarta Pathways

A SAPK MAPK pathway that plays an important role in inflammation and may be involved in several forms of cancer. (Pathway Ontology, PW_0000198)

Link: http://cgap.nci.nih.gov/Pathways/BioCarta/h_p38mapkPathway
Set type: pathway
Association: protein-pathway associations from curated pathways
Measurement: association by literature curation

Genes (30):
HSPB1, MAPKAPK2, NR2C2, DDIT3, MAPKAPK5, HRAS, PLA2G1B, BORCS8-MEF2B, MEF2C, MYC, MKNK1, RPS6KA5, ELK1, MAP2K6, MEF2D, CREB1, STAT1, CDC42, MAP3K1, RAC1, MAP3K5, ATF2, MAP2K4, HMGN1, MAX,
MAP3K9, H3-3B, H3-3A, MEF2A, MAPK14
